Organism: Homo sapiens
Source: Rat Genome Database disease ontology annotations
Evidence codes: IAGP association of genotype and phenotype

Genes annotated directly (1):
- SPATA16 (spermatogenesis associated 16): IAGP from ClinVar; IAGP from OMIM; IAGP from ClinVar PMID:25741868; 1 more

Disease: spermatogenic failure 6
A male infertility characterized by autosomal recessive inheritance of globozoospermia that has material basis in mutation in the SPATA16 gene on chromosome 3q26.
Identifier: DOID:0070167
Synonyms: SPGF6
Parent terms: is a autosomal recessive disease; is a male infertility due to globozoospermia
